Agenesis
Homo sapiens, Enrichr library DisGeNET

Set type: genes associated with a disease
Resource: https://www.disgenet.org

Genes (94):
AFF3, ALDH1A2, AXIN2, BMP4, CCNO, CD19, CDCA8, CDKN1C, CEL, CELF2, CFTR, CHD7, CITED2, CKAP4, COL1A2, CSF2, CSF3, DGCR2, DIRAS3, EDA, EDAR, EDARADD, EYA1, FGF10, FGF20,
FGF3, FGFR2, FLT3LG, FOXC1, FOXE1, FOXE3, FOXN1, FSHR, GATA4, GATA6, GCK, GDF11, GLI3, GREB1L, GREM2, HESX1, HNF1B, HNF4A, IFNG, IGF1R, IL10, IRF6, ISL1, KCNN3, KDM4A,
L1CAM, LBX1, LHX1, LHX9, LRP6, MSX1, MTOR, MUTYH, NR5A1, OTOP1, PAX1, PAX8, PAX9, PDHX, PDX1, PEG3, PROK2, PROKR2, PTF1A, RECQL4, RET, RFX6, RMDN1, RMDN2, RMDN3,
RPE65, RPS19, RSPH1, SMOC1, SPZ1, SRP72, SYBU, TCOF1, TERF1, TGFA, TGIF1, TMEM67, TNF, TP63, TTF1, UVRAG, WNT10A, WNT5A, ZNF22
